Organism: Homo sapiens
Source: DisGeNET, all sources
Class: Mental or Behavioral Dysfunction

Score 0.3 or more (10):
- CNR1 (cannabinoid receptor 1)
- AKT1 (AKT serine/threonine kinase 1)
- CALM1 (calmodulin 1)
- CALM2 (calmodulin 2)
- CAMK2B (calcium/calmodulin dependent protein kinase II beta)
- SCARB1 (scavenger receptor class B member 1)
- FDFT1 (farnesyl-diphosphate farnesyltransferase 1)
- ABCB1 (ATP binding cassette subfamily B member 1)
- APOL2 (apolipoprotein L2)
- GCC1 (GRIP and coiled-coil domain containing 1)

Score below 0.1, mostly text-mined (9):
COMT CAST CHRNA3 CHRNA5 CHRNB3 DRD4 EP300 FKBP5 WASF2

Disease: Cannabis Abuse
UMLS: C0006868
